Organism: Sus scrofa
Source: Gene Ontology annotations
Aspect: biological process
Evidence codes: IEA electronic annotation

Genes annotated directly (3):
- SLC19A2 (solute carrier family 19 member 2): involved in, IEA
- SLC19A3 (solute carrier family 19 member 3): involved in, IEA
- SLC49A4 (solute carrier family 49 member 4): involved in, IEA

GO term: pyridoxine transport
The directed movement of pyridoxine into, out of or within a cell, or between cells, by means of some agent such as a transporter or pore. Pyridoxine, 2-methyl-3-hydroxy-4,5-bis(hydroxymethyl)pyridine, is one of the vitamin B6 compounds. Pyridoxal, pyridoxamine and pyridoxine are collectively known as vitamin B6, and are efficiently converted to the biologically active form of vitamin B6, pyridoxal phosphate.
Identifier: GO:0031923
Parent terms: is a organic hydroxy compound transport; is a vitamin B6 transport
